DREB19 binding targets (part 2 of 2)
Arabidopsis thaliana, Plant Cistrome DAP-seq (O'Malley et al. 2016)

Family: AP2EREBP
Product: Integrase-type DNA-binding superfamily protein
GEO sample: GSM1925077
Assay: DAP-seq on PCR-amplified, unmethylated leaf genomic DNA
Peaks: 11171
Target rule: peak summit from 1,000 bp upstream to 200 bp downstream of the gene start

Genes with a peak near their start, continued:
AT2G28130, AT1G08040, AT5G41130, AT1G49150, AKR2, AT2G47690, FHA2, AT1G77480, AT2G23540, NAC088, AT1G10980, AT5G25070, SLT1, AT5G11310, AT5G17262, SOS3, AT5G11900, PGPS2, AT1G71000, DIM1A, AT2G43620, AT5G38910, YY1, RAB7B, AT5G63085,
VAMP714, AT3G41768, SPD1, AT3G32180, AT1G65070, AT1G72780, AT2G45620, AT3G04040, GSTL2, AT4G23030, P58IPK, AT1G06540, AT5G06810, AT3G09160, AT3G19560, AT1G22730, APL, AT4G38405, CIPK13, AT2G40760, AT2G06960, DBE1, ADG1, AT1G54890, UGT71C3,
AT3G24490, AACT1, ECS1, BSK3, MCT2, AT5G52820, AT3G09750, AT4G27740, AT2G32820, RUB3, LCR75, AT5G05370, GIP1, AT3G07870, AT3G43340, AT1G53210, AT2G24480, AT3G15395, AT5G03660, AT5G18450, AT5G10730, AT1G42699, TOM20-4, RIBA2, SSI2,
AT5G02021, GGH3, MOL1, AT1G50920, AT5G13917, AT4G34540, AT5G22070, AT1G01350, AT2G45990, AT5G10980, emb2004, AT2G27290, AT2G14880, AT5G40600, AT5G01760, GOS12, AT2G35765, AT1G10990, AT5G55430, AT1G07728, MAPR4, CRF10, NFU4, OFP7, AT2G36240,
AT3G52680, AT1G45231, AT1G51410, AT1G38131, AT4G20030, AT3G19630, AT4G25400, DEG3, AT3G26616, CIB1, AT3G05130, AT1G79190, CYP81D5, PSAO, AT5G46430, GLYI4, AT2G17845, MED22B, AT5G34829, AT2G44410, EMB3143, AT5G24580, AT4G23730, emb1129, BTI3,
AT4G18280, AT5G66890, AT2G11623, GPT2, UBQ10, AT1G49460, FLA15, PPC4, SIGC, GATA11, GATL3, PREP2, ERD7, AT5G63900, AT1G27120, AT2G43110, PBC2, WRKY10, AT5G44330, MIR166d, AT3G51180, AT3G16750, ALG12, NAC086, AT5G47690,
GAUT15, AT3G01085, TAPX, AT1G07400, AT3G21600, AT2G36970, PnsB1, AT1G34630, AT1G77780, PLA-I{beta]2, AT2G39415, AT5G49280, ABCB9, PAB6, AT3G45965, ATH9, AT1G80745, AT3G60647, AT2G14520, AT5G64480, CYP71A13, CHX18, AT1G64625, NIR1, RALFL25,
AT1G50390, AT1G64142, AT1G06750, AT2G16900, AT3G53640, AT1G52630, AT1G68920, AT1G23390, AT1G12870, AT3G16552, UBC33, AT1G44960, AT5G07410, AT2G22070, AT3G54000, AT1G71320, AT2G43030, PIP2E, AT1G34220, AT3G01950, EMB1968, FH3, MEF20, AT4G17140, AT4G23520,
AT1G52180, CI51, AT2G21130, AT1G67820, AT5G11850, AT3G15251, LIP1, AT5G37480, TUB6, AT1G07940, FdC1, AT3G45760, AT3G49480, PDX1.2, GBF3, CRL, AT3G13500, SK4, AT3G01060, AT3G13335, AT5G26760, SPT16, AT5G39581, AT2G21220, AT1G23037,
AT1G52860, AT1G19130, AT3G19340, AT4G24170, AT5G03030, ATDUF1, MTM1, EIF3B-2, AT4G26675, AT3G52480, NTMC2T5.1, AT3G23605, BS14A, AT3G57157, MIND, AT3G10190, AFH1, AT1G08270, ABCB17, AT3G09405, MED6, NP3, AT1G31490, AT5G53720, CSTF64,
AT1G65230, ORC1B, AT5G61835, GH9B18, AT5G19025, AT1G33880, AT1G60840, AT2G17970, AT5G08200, AT3G14480, AT1G03990, AT5G37440, AT3G55920, AT2G36895, AT4G34310, AT4G12290, AT5G22280, AT5G14680, AT4G03120, RLP26, AT3G14870, BRL2, AT1G01990, AT2G35744, NUDT2,
AT4G23820, AT5G39365, IWS1, AT4G38080, AT3G30841, NTRC, AT3G57890, EDA40, AT2G44210, AT3G01960, XYLT, AT3G55930, AT1G75670, EXPA9, AT1G19980, AT5G56940, AT2G33550, AT2G16750, AT5G66240, AT2G03110, AT3G17675, AT2G37370, AT5G08320, XTH12, FBA4,
AT5G64401, AT4G38401, AT3G26580, AT4G11230, AT3G01570, SAUR26, NF-YC1, AT1G75600, AT4G37190, XIB, AT2G43490, AT5G35580, STR16, RALFL18, PFK2, cPT1, AT1G78915, KUP9, ELF7, AT3G21400, AT5G18310, GSTU18, GSTT2, PAI2, NHL3,
AT5G46874, UBC6, AT5G49050, AT2G14000, AT5G04160, AT3G49645, AT3G02740, AT3G53400, AT4G20080, HHP1, ATL43, AT4G11745, emb1692, AT4G18593, AT1G20823, MGT2, PDE331, AT1G28680, MUB1, SIC, AT1G74545, AT1G13520, GSA2, HVA22E, TRX-M4,
GEX2, AT2G39270, AT3G24850, AT2G45460, AT1G23600, AT2G03370, RWA2, AT3G25577, AT1G68820, AT1G10747, AT2G36510, AT2G23100, AT2G40240, AT3G51730, AT4G03460, AT2G35075, AT2G09795, AT3G19360, AT4G32924, AT3G18870, PSAD-2, AT3G60245, GSTU7, AT1G04360, AT1G54500,
AT1G06840, AT2G05590, AT1G02305, NIA1, AT3G44798, EMB3011, ERD2, SYP42, AT3G14890, AT2G35790, PDR2, RSW3, AT1G06330, AT4G29000, AT2G39650, AT1G18180, AT1G62130, AT1G66480, AT2G35900, AT2G35410, AT4G24231, AT3G03870, AT4G13840, CRF4, AT1G52825,
AT3G24000, NF-YB11, AT4G01960, AT3G62710, AT5G47930, DYT1, AT5G13760, AT5G17360, AT2G20920, AT3G62850, AT1G80220, ACA4, AT5G27370, AT4G19150, AT2G27535, AT1G64500, AT2G35384, AT1G11640, WAVH2, AT2G47844, HL, AT4G34220, AT1G44125, AT1G72170, AT5G18180,
AT2G40270, AT1G79160, AT4G02650, AT5G59060, AT5G09560, AT4G18500, EXL4, AT4G31875, AT4G25030, AT5G53710, AT2G10602, AT5G28040, TBL25, AOX1A, CP1, AT2G36570, AT1G49280, AT4G14280, AT4G30100, AT1G04680, AT5G44320, AT2G29810, WIP3, AT1G31835, GRF4,
AT5G57300, AT4G11440, AT2G11462, AT3G48460, AT4G02310, AT4G21902, MORF1, PYL11, AT2G35200, TT5, AT1G01230, EMB1789, AT5G24760, AT5G01740, AT2G45930, AT1G24320, CRR21, AT2G17190, SUS2, AT4G14272, AT5G27140, AT1G13540, AGL43, AT2G34585, AT4G08280,
AT5G59305, CCD7, AT1G61540, AT4G12010, AT5G41450, AT4G19010, AT5G18850, KIN2, AT5G17560, AT1G68552, AT5G46530, RPL9, AT1G61400, AT3G56870, AT5G11770, FAD6, GATA3, AT5G51440, FLA13, AT5G53420, AT3G25990, FBH1, SYP43, AT5G22090, AT1G62301,
AT5G55780, AT1G16705, AT3G17920, MTHFR2, AT1G09483, AT5G20225, ABCI18, PTP1, AT5G14890, AT4G21570, AT3G55780, EXO70H5, AT3G13140, AT5G03870, AT4G10140, AT5G13310, MYB112, AT2G43580, TAF11b, AT3G47120, ABCG12, LUT2, AT4G36648, AT5G49555, DGR2,
AT1G71290, AT5G27790, AT1G68220, AT1G52660, AT1G20967, RABE1e, AT5G08090, AT3G22090, EMB1687, ER, AT4G00980, CER1, AT1G77570, UBP6, PP2-A3, AT1G41875, AT4G03811, AT5G42765, AT5G19480, FLA16, WRKY59, AT1G03200, SAG21, CRF7, AT5G01595,
LCR72, AT1G64185, HEMA3, AT3G03852, AT3G50685, SK15, AT3G09980, EMB1674, XRCC2, PEL3, AT5G44680, emb2444, SPR1, AT5G13370, AT3G15780, PK1, AT2G26210, AT5G07730, AT3G08630, AT5G37470, XYP1, WRKY24, AT4G26880, WRKY25, SCPL7,
TT4, ELF6, AT2G23110, PTR1, TRZ4, NAR1, EMB1895, PyrD, FASS, AGL94, PEX19-2, AT1G02890, AT1G50659, AT2G17710, TOM7-2, AT5G67220, AT2G04280, AT3G28460, AT4G13580, CAT4, AT5G43950, AT1G19530, AT3G43840, AT3G49400, AT4G21580,
AT3G02760, AT1G02405, AT2G41810, AT3G44330, AT4G14330, AT3G48115, AT1G64150, AT5G12000, ULT1, AT1G68568, AT3G01316, MIR860, AT1G27000, AT1G25682, AT5G62580, AT5G19900, AT3G29060, U49.1, AT3G53100, AT2G45730, PUM16, AT1G20480, SRO3, AT3G49830, GIK,
AT4G30680, USP, AUF1, AT4G15885, OPT1, AT4G26370, AT3G20555, AT3G10440, SULTR1;3, IAGLU, AT3G25660, AT2G34530, AT5G02570, AT1G18486, AT2G32190, AT5G08390, AT1G18340, GRF6, NPX1, AT2G14045, AT5G22780, EBS3, AT2G21090, AT2G39540, AT4G35837,
GA3OX4, AT5G65880, AT3G10439, AT2G43780, AT1G78060, ROC3, FBP7, AT5G52550, AT5G56690, TGA10, AT4G07950, AT1G58590, AT3G13610, AT5G18230, AT4G13990, AT4G30240, ALPHA-SNAP2, PRORP2, AT2G46120, LUL4, AT2G36815, AT1G75090, AT4G22650, PPT2, SHN2,
AT3G57470, AT1G02710, ECT1, AT1G65032, AT4G26040, AT1G51090, AT2G16595, AT2G33260, AT1G71530, AT3G01572, NAC027, AT3G50610, GH9B5, SIS, AT3G11720, AT1G07901, AT5G52815, AT4G32020, AT5G06700, AT1G04300, ATAF2, RABH1a, OTP80, AT2G21187, AT2G46630,
AT2G37520, AT3G51190, TSC10B, AT4G33800, NF-YA10, AT4G18970, AT5G47229, RIN4, AT4G36840, FLS5, AT4G38940, AT3G19200, CAK4, eIFiso4G1, AT1G13630, AT3G04050, AT2G18200, AT5G11570, AT4G00085, AT4G16560, PPT1, AT5G50930, AT4G01860, AT1G10220, AT5G48655,
AT1G14680, AT5G14110, IMPA-2, AT3G55870, AT2G37320, ISA3, AT3G13740, AT4G32390, AT3G50337, SVL4, LTO1, AT5G17720, U2AF35B, AT4G18501, AT5G39090, AT2G13960, AT2G42970, AIRP1, NKS1, AT3G22770, FUT8, AT5G47350, sks15, SETH5, COX17,
AT2G38780, TRP1, ACX4, GAUT1, AT2G35387, CDT1, ADK1, AT1G78620, AT1G58230, GalAK, AT5G23110, HKT1, AT2G32340, AT1G56080, CB5-E, AT1G19470, BON2, AT3G01319, AT3G13225, AT2G18150, AT1G50270, AT1G09870, AT5G50423, WRKY8, AT5G16810,
AT3G10180, PAI1, AT5G07650, AT4G33380, AT1G11540, AT4G11876, HDG3, TRXF1, AT2G40860, AT5G58100, AT1G33265, AT5G05020, MPK20, ICK1, AT2G36480, OLEO2, AT1G75180, AT5G49110, AT4G19610, AT1G51405, AT1G68270, AT1G79520, AT1G35375, UGT73C7, MAN7,
AT2G03490, AT3G52470, AT3G46050, PI4K GAMMA 1, AT5G49152, AT4G01703, KEU, AT5G07340, CYP83A1, AT2G30680, AT2G16660, AT2G27790, AT5G41760, AT5G41685, AT5G62660, PCNA1, MED32, AT1G15860, ATGRIP, EMB2279, AT5G03180, AT1G66510, emb2184, AT5G10120, AT2G22088,
AT1G11320, AT2G47720, AT4G01897, AT2G40280, GRF8, AT2G34970, RABA3, AT4G01350, CKS, MEE59, E2F3, AT5G66710, AT2G02835, LEA7, CRK32, NRPC2, LPP3, PRA1.E, AT2G35830, AT4G22380, CCP2, PUP9, AT5G57510, NDF5, ACHT2,
YAB5, AT4G34412, AT1G26100, AT1G11380, AT1G77992, AT5G51130, AT4G30150, AT2G24681, DPA4, PAP21, AT5G62200, AT5G58575, AT2G32430, AT5G11780, AT2G21720, AT2G20330, PDE340, NAC089, AT3G25640, AT5G47890, PEX13, DPMS2, AT1G44920, BAM6, GALS1,
AT5G03250, SCO1, AT4G31620, AT4G00250, AT1G23610, RTFL4, PTAC2, RAS1, CER9, EHB1, AT1G03620, AT1G52110, AT5G62130, AT2G37540, AT1G75870, DIC3, IQD25, AT5G62620, AT2G03310, GLCAK, AT1G76740, AT2G14095, COP13, AT2G21080, AT3G41761,
GAMMA-TIP, AT5G16210, LIG6, GLB1, AT4G39753, AT1G04945, AT4G18940, AT4G19410, MYB111, ABCI15, UBQ14, AT1G33270, TOM20-2, AT3G45880, PSKR2, AT3G22210, AT2G40935, AT3G21660, AT3G60580, QUA1, AT5G40070, AT2G44640, AT3G49310, PAPS3, GAUT6,
ACS4, CNGC5, AT5G63690, AT5G21090, EMB2219, NHD1, AT5G13920, AT4G12382, AT5G14440, AT4G03180, AT1G06250, AT1G19370, AT1G21060, AT1G11820, AT2G41760, AT5G51110, AT5G01734, AT4G14290, FAB1B, MSH6, PAP16, MS3, FADA, emb1644, ATMAP4K ALPHA1,
AT1G33170, B160, AT4G03950, AT1G04778, ABCG1, FRS6, AT3G04350, MGT4, AT1G62790, AT4G29390, AT2G34580, AT2G08986, AT4G31830, AT5G66060, AT3G19940, AT2G27630, AT5G11930, ETP1, AT3G46020, AT4G36808, AT2G41130, AT3G61560, AT1G13635, ERF1-1, AT4G15270,
AT2G39420, AT5G39580, MES1, BGAL3, NRPB8B, AT4G19430, G3Pp4, AT2G20930, SRO5, UBC13, AT3G26115, TRZ1, AT4G31430, AT3G01860, AT1G03020, AT2G38870, HSFA3, AT4G10740, AT1G26650, RHA3B, JMJ14, AT1G27135, SEP2, SKIP, ETR2,
AT4G01400, ABO5, AT2G03180, AT3G07790, UVI4, AT2G25370, AT3G21900, AT4G31441, PME38, AT5G19120, GH9B12, AT1G27420, AT1G32860, ILP1, AT1G76185, AT1G67900, AT1G27410, RIC2, AT1G80750, NAC100, PUT5, AT1G14450, AT1G23780, emb2742, AT5G57330,
ATBRXL2, AT5G26080, MAMI, AT4G28405, AT5G08770, CYP94D2, AT5G24340, RMF, AT5G10700, AT4G01410, AT4G03260, AT5G01290, LSH4, AT2G36320, AT4G10270, GEX1, AT3G22057, AT5G42640, AT1G57610, PERK9, HB51, AT1G09995, AT1G35420, AT1G54575, KEA2,
J11, AT2G42300, AT4G21010, LTP2, AT2G18190, ARP4, AT2G20400, MAP2B, AT5G51195, AT1G03740, AT3G54400, AT4G16215, UMAMIT16-psi, AT3G19920, AT5G67455, MAX2, AT2G40116, CYP71B31, AT3G13150, CRT1b, AT2G05060, AT2G27830, AT3G06520, MIR169k, AT4G15460,
AT2G28330, AT3G24518, AT2G47340, CYP71A19, AT3G13840, AT3G24068, AT5G62730, AT1G72070, GAUT3, MIR169m, AT2G33655, AT5G06865, AT5G40810, AT5G60030, TPS11, AT4G29070, AT3G29185, AT4G12735, AT5G42092, AT1G11010, AT3G09310, UNE11, GLTP2, AT1G72530, AT3G25210,
AT4G26680, AKR4C10, AT1G71350, AT1G45110, GSTT3, CEL5, AT3G13227, AT1G06002, AT3G46630, AT1G19310, AT3G54510, AT3G53600, ZF2, AT5G63370, AT2G42170, TAF12, AT2G38365, AT5G54210, PRHA, CAT2, AT2G23060, AT5G48050, AT2G41890, AT1G78930, AT5G04610,
AT2G37780, RPA70C, PLP3a, APC7, AT4G21020, AT4G24175, AT2G13660, AT4G03298, AT2G40200, MYB16, AT5G09380, TOP3A, AT1G68570, AT3G14710, EMB1270, AT2G03690, AT2G24300, AT5G65550, AT4G20820, AT3G18310, WHY1, CYP71B10, DAZ1, ACD11, AT1G08280,
AT1G27150, PS1, PTAC18, AT4G22290, GTB1, RECQ4A, AT4G28811, CPNIFS, SNRK2.5, AT4G22460, AT1G68500, AT5G19840, AT3G48830, AT2G04865, TSPO, AT3G50340, AT3G57800, AT4G24820, AT4G21660, PLP3b, NAGS1, AT1G34580, AGL15, CRS1, AT3G57480,
MEF19, AT1G06930, AT3G06980, CP31B, AT1G07330, AT2G31920, AT5G11810, AT3G42150, AT5G23650, CRK26, AT5G16380, AT1G74860, AT2G32630, AT5G49800, AT1G29540, AT3G56120, AT2G01720, MIF3, AT1G61150, MSS1, AT2G03380, SGT, AT3G20557, AT4G13110, AT3G13930,
AT5G63080, AT5G06210, CXIP4, AT4G35730, AT3G11402, AT1G75335, At17.1, RLK902, AT1G27430, AT3G26080, AT4G22580, ERD10, AT3G05400, APO4, AT2G21780, AT3G08670, AT5G65590, AT1G49590, DAL1, AT1G16210, AT3G18952, CNGC18, AT1G23980, AT5G52355, AT5G38180,
AT2G45710, AT5G18220, PGIP1, AT4G35070, DABB1, AT2G21180, GLC, AT5G47380, AT4G30910, SPA3, SOS2, AT4G05400, AT5G67020, AT4G12890, AT1G71500, SK5, AT3G25580, AT2G03565, AT4G33355, CRL2, ECP63, LTI78, IP5PII, AT3G55080, SQE3,
UGT72E1, KDTA, AT5G17847, AT5G26330, E1 ALPHA, AT3G02645, AT1G13390, AT1G53460, DI21, LIP2, EDA16, AT5G65750, AT5G50100, AT1G56270, AT1G61590, AT3G60238, AT2G26690, PHT1;7, AT3G27770, RAD23B, AT5G42850, ANTR2, SLAH1, HCHIB, AT5G37750,
GSTU6, NAC075, AT4G17453, AT4G10620, AT2G01010, AT3G25573, AT1G70360, PIP1;4, AT1G04560, AT1G51560, UGT85A4, AT2G43150, AT5G05330, AT5G51030, RHB1A, GLR2.2, AT5G62780, ESE2, SAUR29, AT5G21020, AT2G34590, AT4G30097, AT1G45010, AT2G25530, AT3G10415,
AT1G75190, ABCG7, BGLU7, AT3G45040, PRA1.B3, BIOF, AT1G36732, CDPK1, P5CS1, AT2G23118, AT1G26797, AT1G06720, AT2G24560, ADA2A, AT5G13970, DDB2, AT2G25320, AT3G60650, BGLU9, AT3G26747, PRP2, AT2G25964, ENODL17, LRS1, AT3G26730,
AT1G10865, AT3G01360, RBL7, PERK14, RLP5, CHX6B, SDE5, AT2G22425, AT3G23700, SRC2, AT4G25020, sks17, AT2G32200, AT4G28160, AT4G27790, PIPK10, AT3G63380, AT1G06880, CINV1, AT5G06440, LCAT3, AT5G62930, SEC15A, AT5G23640, AT1G26450,
AT5G36280, AT5G41500, EMB1865, XT2, AT4G19890, TOM5, AT5G66540, AT2G32600, AT4G32140, ECIP1, AT5G54860, RGF6, AT2G12462, HEMA1, AT2G04860, CYP705A8, AT1G64580, AT3G18190, AT4G37110, AT3G44830, AT5G32450, AT5G55520, IMD2, AT1G28815, AT2G28680,
AT5G37050, CMT2, AT1G06640, EMB269, RHD1, AT2G02050, AT3G02900, AT3G23840, PFK5, GOA, AT2G34100, AT3G29300, PWP2, AT1G61390, AT2G32220, OLEO4, HCD1, AT5G51360, RPN12a, MOT2, PYL13, AT2G17530, AT4G25930, AT4G23740, AT2G14870,
AT3G55570, AT2G17930, AT4G00350, CYTC-2, AT5G06830, AT3G53870, SEN2, AT3G11450, AT3G61800, AT3G49980, PIRL9, AT2G36650, AT4G31170, AT1G19400, AT2G42390, COR413-PM1, AT2G44195, PFI, MES3, AT4G33370, AT1G75140, TAR1, AT1G43171, AT1G29850, BIG,
AT1G12530, AT1G67300, AT3G41762, DHDPS1, AT2G42520, AT5G35930, AT1G05040, SCPL49, AT4G01000, ARFC1, OVA1, TUA3, AT4G39360, AT5G05190, AT5G08310, QQT1, AT1G51370, AT4G38810, AT4G12640, AT3G21351, AT1G52191, AT2G35540, AT3G45090, HVA22D, AT5G25530,
PAB7, LOX1, CSI1, GATL4, AT2G21237, AT2G29620, AT3G60980, AT5G47480, CNGC15, SDH4, AT4G22485, AMP1, AT3G52100, RABA6a, AT3G24600, AT3G26950, MAC5A, JAZ3, AT4G32930, AT1G06730, AT1G05562, AT1G09280, PLIM2b, AT1G25460, AT5G26680,
AT1G31840, AT5G27980, FP6, AT5G39785, VSR5, GILP, Tic20-V, AT5G23360, MGP, AT5G63952, ESP3, AT1G28070, EMB2795, OBP1, MPK4, SKS6, CRR3, AT2G07750, AT3G25855, AGT2, GDU6, AT1G53542, AT1G01471, AT1G32620, AT4G00525,
MRH2, AT3G06890, OZS1, AT4G05095, AT2G39710, HDH, mtACP3, CHR24, AT3G62840, AT3G55566, AT4G33130, AT1G68350, RLP55, HVA22A, AT1G78280, PYM, AT1G29030, AT5G34780, AT1G80000, AT2G37310, AT1G34315, AT4G33070, AT1G25320, ABCG21, AT2G06906,
NUDX26, IREG3, PnsB3, AT4G14530, AT4G09647, DIR5, AT1G79915, AT1G15940, AT1G26730, AT3G05545, AT5G40880, AT5G62840, ZIP5, AT1G14640, AT1G18265, AT5G41908, AT5G61412, ZF14, AT4G34480, AT3G17030, MYB3R-4, AT1G29041, AT4G27852, BUBR1, RAP2.10,
PGL34, AT4G14320, AT1G32928, AT1G57613, AT2G34380, RCI2A, TBL18, AT5G41850, AT5G23405, AT4G27930, SAP10, AT4G03175, GRF2, AT1G48150, CLL1, LPA1, AT3G54804, AT5G49140, YUC1, AT4G14096, ISU1, PMM, WRKY46, AT5G63410, GG1,
MOM, AT5G07890, AT5G57250, UPL2, TOC159, AT4G39680, AT3G46730, TOPP9, AT5G28660, AT5G59130, MSL10, MTO3, FBW2, AT5G23590, NAC105, AT1G22830, AT2G01680, AT3G16530, AT1G49380, MIR166e, AT4G11730, DEP, AT2G01020, PA200, AT3G18670,
BAG6, AT5G56370, AT3G01930, AT3G14880, EDA7, AT3G44010, AT3G06670, AT4G14225, AT4G08170, CYP715A1, UBQ1, AT4G09560, AT1G28510, EMB2753, AT2G36720, AT3G07025, AT1G59660, AT1G75860, AT1G08890, AT5G03980, CSD2, AT4G11270, CBL9, AT3G53294, AT4G21926,
LCR58, PBP1, AT5G05790, AT2G44340, MT2A, MIR420, AT3G61810, AT1G01920, AT2G03230, AT3G05540, AT2G47850, MEE25, AT1G34047, AT3G16070, AT1G23270, FdC2, AT1G65020, CRCK3, AT1G15830, AT3G53820, AT5G25430, XT1, ERL1, AT3G13686, ABA2,
AT4G02550, AT5G17570, ELF9, PLIM2c, PERK6, PAD3, AT2G28480, MIR169l, AT5G13200, MYB12, AT2G02103, AT3G09030, AT1G08210, AT4G18070, WPP1, AT1G77655, AT2G39100, MEE34, ATVPS33, RAP2.9, AT1G70350, AT4G23760, WRKY12, EXO70H8, SHM2,
AT3G02555, AT2G34300, AT5G23170, FTRA1, AT1G74370, AT5G19590, PELPK2, PIP2B, RFNR1, VPS46.2, AT4G36600, cPT4, AT2G45780, AT1G24600, RS2Z33, AT2G20465, AT3G06040, BNS, AT4G36080, AT4G38140, XTH6, AT2G20784, AT1G51120, MIR169n, AT1G71490,
CYCP4;2, AT1G55960, AT2G46520, HAC5, DRIP1, AT5G54375, SGT1B, AT3G17640, AT2G37810, ATZW10, AT1G57730, AT5G53260, AT1G31150, HWI1, LACS1, AT3G28216, EIF4A1, GUT15, SETH3, AT1G70590, AT1G15530, AT2G20780, EDR1, AT5G22180, GSTU9,
ATCHX8, AT5G65360, AT3G56420, AT1G30260, UBP5, RRS1, AT3G59350, AT2G16019, NF-YB3, CLE43, AT1G05780, ENODL1, HIT1, AT5G07310, AT1G05894, AT3G28230, AT1G67570
